# PPARGC1A (PPARG coactivator 1 alpha)

Organism: Homo sapiens
Source: TransmiR v3, ChIP-seq

Level 2: binding at a promoter supported by high-throughput data (1):
- hsa-mir-4485
